Compound: WAY-270654
Species: Homo sapiens
Database: Probes & Drugs

Targets (6):
- RORC (RAR related orphan receptor C): biochemical pActivity 5.2
- ALOX15 (arachidonate 15-lipoxygenase): biochemical pActivity 4.8
- TP53 (tumor protein p53): biochemical pActivity 5.0
- MAPT (microtubule associated protein tau): biochemical pActivity 5.1
- LMNA (lamin A/C): biochemical pActivity 4.65
- HPGD (15-hydroxyprostaglandin dehydrogenase): biochemical pActivity 4.4
